Compound: WAY-646505
Species: Homo sapiens
Database: Probes & Drugs

Targets (7):
- ALDH1A1 (aldehyde dehydrogenase 1 family member A1): biochemical pActivity 5.0
- KDM4E (lysine demethylase 4E): biochemical pActivity 4.75
- KMT2A (lysine methyltransferase 2A): biochemical pActivity 5.2
- LEF: biochemical pActivity 5.4
- MEN1 (menin 1): biochemical pActivity 5.2
- SMN1 (survival of motor neuron 1, telomeric): biochemical pActivity 4.8
- TSHR (thyroid stimulating hormone receptor): biochemical pActivity 4.6
